Compound: MAK-683
Species: Homo sapiens
Database: Probes & Drugs

Targets (7):
- SLC18A2 (solute carrier family 18 member A2): biochemical pActivity 5.75
- CHRM2 (cholinergic receptor muscarinic 2): biochemical pActivity 5.05
- EED (embryonic ectoderm development): inhibitor, allosteric modulator; biochemical pActivity 8.24; cellular pActivity 8.31
- SUZ12 (SUZ12 polycomb repressive complex 2 subunit): biochemical pActivity 8.23
- PDE4D (phosphodiesterase 4D): biochemical pActivity 5.19
- ADRA2A (adrenoceptor alpha 2A): biochemical pActivity 5.02
- EZH2 (enhancer of zeste 2 polycomb repressive complex 2 subunit): biochemical pActivity 8.23
